Organism: Homo sapiens
Source: Harmonizome dataset Klijn et al., Nat. Biotechnol., 2015 Cell Line Gene Expression Profiles
Set type: cell line
Association: gene-cell line associations by differential expression of gene across cell lines
Measurement: gene expression by RNA-seq

High expression (1026):
PARP14, DTX3L, TRIM78P, MMUT, DDX60, PARP9, ZNFX1, RIGI, CARD6, MX1, SHROOM1, LMBRD2, HERC6, BTN3A3, TRIM5, RAC1, SNX13, MIR4657, PURB, EIF2AK2, NIPBL, NCK1, KDELR2, ZNF12, TAPBP,
MX2, SEMA3F, TAX1BP1, TRIM38, CPLANE1, DENND2B, BCO2, PLSCR1, C6orf62, ATP2B4, NT5C3A, FAT2, DPY19L1, C1GALT1, CCDC127, B2M, NORAD, INPP1, RNF114, TRAPPC13, ZBTB11, TMEM106B, CROT, EIF2AK1, TNFSF10,
SAMD9, HLA-C, BTN3A1, RNF213, PRKAA1, C7orf25, IDH1, ELK4, OSMR, IFIT3, TRIM14, APOL6, HELZ2, LOC100294362, HIF1A, DNAJB14, LNPEP, MFSD1, FAM120C, HIF1A-AS2, OAS3, IFITM3, LAMP3, IFI6, ATP13A3,
TLDC2, RARRES1, OAS2, ZBED6, TAF9B, ANKMY2, UHMK1, DNAJC13, RBAK, IRF7, CFB, IFIT1, GOLPH3, CAMSAP2, TRIM22, EPB41L4A, HIBADH, MORF4L2-AS1, FBXO9, GBP3, HERC5, SAMHD1, SHISA5, IFITM1, RAD1,
ATF2, PDZD2, PI4K2B, ALDH3A2, SYNJ1, C5orf22, NFE2L2, ILRUN, STAT1, IFIT5, ARFGEF2, FAM220A, STK17A, KBTBD2, IGFBP3, OTUD4, IFIH1, AHR, FBXO4, PPM1E, MAGT1, C1R, MIR5047, IFNGR1, GFOD1,
MIA2, HLA-B, CAGE1, ZNF436, SAMD9L, NBEAL1, SREK1, USP31, CHM, ZNF41, ATG14, DCUN1D1, UMAD1, LAP3, C1RL, TOR1AIP1, ERAP2, CRYBG3, RLIM, IFIT2, ZNF148, BLZF1, SPTSSA, FIGNL1, XRN1,
CTSD, BBX, RIF1, DCUN1D4, PLPP1, HLA-A, UBA6, MCTS2, FNDC3B, TOR1AIP2, SEPTIN7, DPY19L1P1, SLC30A1, CDON, CENPQ, VAMP3, DRAM1, NFIA, SKP2, USP18, ENTPD7, DSN1, RETREG1, LINC01176, CTSH,
C1S, SP110, GOLGB1, CDK13, DAP, OTULIN, COPB2, AQP3, HELZ, MIR3064, RICTOR, PER3, SOAT1, PLA2G4C, EPHX1, ANKFY1, ABCC1, SMG1, TFG, FAT1, PCDHB9, SLC35A5, PABPC1L, ID1, KCNMB3,
PMS2, ZNRF2, SAMD8, RIPK1, ERAP1, TBC1D23, NEDD4, AFF4, RIMOC1, ATP6V1A, DENND4C, ZDHHC4, NADK2, BLTP1, MR1, TAP1, CD14, SLC5A3, DDX60L, PIK3R1, SLC9A3-OT1, PHC3, LRRC58, PRICKLE4, CACNB4,
FAM199X, ZBTB41, STAM2, GBP2, SKAP2, ASTE1, ARRDC3, LOC100288152, ZNF770, FKBP9, CD46, BTN3A2, TMEM38A, SP100, SLC39A8, ARL4A, LOC338667, ANKRD36BP1, MOSPD2, ZBTB35, LOC153684, PHLPP2, CHD6, GPR137C, ZNF451,
ZC3H11A, RBM39, RUNDC3B, MBD5, NME7, SLC30A7, USP42, KIF13A, GPER1, STAU1, ACAP2, SLC33A1, CMPK1, FAM13B, WDR44, IL6ST, HCP5, HLA-F, MFAP3, TTBK2, SENP5, CP, HAS3, TMEM39A, CHIC1,
PCNX1, DCUN1D3, MFF, ZFX, SLC35F6, TYMP, FNIP1, KLHL28, FAM20A, ARHGAP5, GNA12, ATR, NFAT5, TBCK, ADAR, GSK3B, APP, GFM1, DAPK2, NTN4, TMED7, CAPRIN1, PAPSS2, CCPG1, NCOA3,
LGALS3BP, B3GNT9, ARL15, BLTP3A, COBLL1, ATP6AP2, BAK1, TNS3, DNAAF4-CCPG1, ANKRD50, NOD1, USF3, TEX2, HUS1, VPS41, ZBTB1, PROS1, CPEB2, APOL1, SEPTIN7P2, COL12A1, LPAR6, PTPN13, PLIN2, JAZF1,
ATP1B3, HCG11, ZNF417, HEATR5A, KDM6A, ATRX, HERC2P2, ZNF75A, ADNP, DPY19L4, SH3GLB1, SPIRE1, DHX58, RABL3, EGLN3, NCOA7, LNPK, MICALL2, TFRC, PSMB8-AS1, PIK3R4, FKBP14, KAT2B, REV1, PSMB9,
TAP2, ISG15, RBM41, HYCC2, CLK4, H2AZ2, PDXDC2P, HS2ST1, HPSE, TP73, ARL13B, MAPDA, CLK1, SLC9A8, HAPSTR1, DLG1, LPGAT1, AIDA, USP9X, GPCPD1, ERCC4, RHOBTB3, APOL2, OIP5-AS1, RNF216,
UGGT1, KTN1, NUDT6, FMR1-AS1, RALGAPB, ODR4, GNAQ, B4GALT5, DNAJC21, ZBTB11-AS1, MORC3, HM13, MARCHF6, CASP10, TM9SF4, TOGARAM1, TGIF2-RAB5IF, AGFG1, OAS1, TTPAL, ZNF587, SH3BP2, LOC100287290, NUP42, MARF1,
CLMP, SLC15A3, PCDHB13, CTSO, UBQLN2, AKIP1, TBC1D8B, GCLC, MOSPD1, VPS13D, MAP3K2, SPPL2A, PPP1CB, PTPN14, HPS3, LRRC37A3, AAK1, CMYA5, TMX1, MAOA, HEG1, PALB2, SEC22A, ZC3HAV1, IRF9,
ADGRB2, ITM2B, SAP30L, ETV7, EHF, IFNAR1, POLR1F, CMTR1, MSLN, ALG1L1P, STON1, NOMO1, GK5, CCNE2, C20orf144, ZBTB8A, KITLG, SLC30A5, LOC100505870, YTHDF3, ICE1, MYO1B, TMED5, STON1-GTF2A1L, STARD5,
LY6E, HSPA13, BLCAP, XIAP, FMO4, IFT80, ZNF836, SIRT5, PKD2L2, SLC15A2, VMA21, IGIP, ADAT1, ASH1L, EXOC3-AS1, C21orf91, LOC728613, AFAP1, TARS1, ZNF81, MCCC1, UBE2L6, SERINC3, WARS1, HLA-E,
RAB5IF, TMX4, SLFN5, LTN1, SSR1, SEC61A1, ERI1, DIPK2A, MATN2, PLIN4, DENND5A, RDH10, MRPL32, SRGAP3, RNF168, TTC14, ZNF594, ZNF845, SOCS5, ITGAV, PCDHB10, IL20RB, NMI, DPYD, LOC646719,
PHF6, UBA7, SOD2, FAM111B, MAPK6, SYNE2, RAB23, ACHE, TIGD7, USP33, ADAM10, FMR1, SP140L, LRRC8D, ZHX1, ZNF449, ANAPC13, SCRN1, TBC1D9, STS, SLC9A3, ITGA6, MRTFB, TUBGCP5, SLC30A6,
ATP11B, C2CD2, TNFSF13B, PXMP4, ZNF718, IFT70A, ELOVL6, SEC31A, ZNF644, TIA1, PIK3C2A, PKN2, TMEM138, OSBPL11, ZFYVE26, ITCH, SOS2, CYB561A3, LRRC8C, C6orf89, TPBG, DKFZP586I1420, PIGT, WIPI2, TMEM41B,
FGF2, SLC7A11-AS1, SAR1B, ARMC8, CEP97, STAT2, ALS2CL, NUP155, PTP4A2, TTC33, DROSHA, JOSD1, SLC35D1, LYSMD3, IL13RA1, CARINH, RESF1, LOC646214, SYT15, ATOH8, SUCO, CLVS1, STK38, RMI1, CAMK2D,
GUSBP1, PARP10, ORMDL1, EHD2, C1orf21, CEL, CHP1, FKTN, THOC2, C4B_2, SUB1, KPNA1, KANSL1L, TPD52L1, RPS6KC1, TRANK1, AVL9, UBE2W, UBXN4, MINDY2, SP3, UBR3, IFI35, LINC00630, PBX1,
BMPR2, ADHFE1, ABCG2, SMAD6, SDCBP, INTS6L, FZD1, BTBD7, DEK, TCFL5, C21orf91-OT1, DDX3X, CCDC14, C4B, GATA2, NPR3, NCOA2, ZSCAN31, C5orf24, CEP350, BZW2, LITAF, SLC44A1, ZNF525, CYBRD1,
LCLAT1, MED13, PELI2, SOCS4, IL1RAP, ATP2C1, ZNF419, G3BP2, IFI27, GNE, APOL3, ZNF805, DYRK1A, POLK, SLC25A27, SPICE1, LGALS9, CORO2A, PIGX, ZNF772, ATG16L1, ARMCX3, PIAS1, FAM43A, LIN54,
PLD1, ZFYVE16, YIPF6, TRAPPC6B, ZNF75D, ARHGEF12, RCN1, ADGRA3, ASCC3, GNPTAB, PRP4K, MRM2, ZC3H7A, PSMB8, SLC2A9, SLC71A2, SMARCAD1, SPIN4, KLHL15, POGLUT1, DPM1, TOPORS, XPR1, CCP110, RAPGEF4,
MCC, DDX5, AGGF1, SHFL, EXOC3, POFUT1, CREBRF, NDUFB5, MBD4, CFLAR, PKD2, MAPRE1, RBM43, TENT5A, F8, ADCY3, RND3, HECTD1, TRPC1, TRIP11, EGFR, KLHL7, FAM111A, ZNF713, NT5C1B,
MIER1, FAM8A1, LHFPL2, ZFR, PPP3CA, BST2, DCAF10, IKZF2, DMXL1, AMMECR1, GEN1, CSNK1G1, SELENBP1, PARD6B, RPRD1B, AP5M1, ZZZ3, APLP2, MARCHF7, IL15, CIMAP1B, STX16, OASL, ACBD3, RHOU,
USP53, RBBP8, SCML1, TMED4, HSD17B4, SLC30A4, ATP1B1, PAK2, ABCC5, TGFBR3, GNB5, CHURC1, CCNT2, UFM1, ABHD4, CLOCK, URGCP, AKAP10, PSMA2, MYO9A, LIPA, RRAGB, ELOVL5, MBOAT7, MMGT1,
DOP1A, SETX, CSNK1A1, TMEM41A, C4A, BAZ2B, SHC1, ATP11C, IRF1, MSL2, HERPUD2, CYP4V2, MBNL2, RAB27A, EPB41L1, SLC27A3, SEPTIN10, MORF4L2, ZNF776, TNFSF12-TNFSF13, NEU1, SLC25A28, TGOLN2, TCP11L1, MTMR12,
GOLM2, ZNF134, PRPS2, ZFAND5, LAMP2, TMEM59, EIF2S2, SEC24A, FGD6, YIPF5, SOS1, FEZ1, UGGT2, TMED7-TICAM2, RAB22A, CABLES2, MYNN, ZC2HC1A, REL, TRIM37, HADHB, ZNF264, TET2, ACVR2A, SESTD1,
SHOX2, SYNM, WDFY3, PHEX, ANGPTL6, NABP1, PCSK6, SYTL4, RELL1, NPHP3-ACAD11, PIK3CB, HFE, MIA3, HACD2, ZBTB21, MLF1, OXR1, DHRS3, APPBP2, PRRC1, SAT1, ITGB8, AMACR, CTBS, TFPI,
GBP1, RAB8B, SRD5A1, RAB3GAP2, GNA13, NEK11, EXOC5, TCEAL9, ZYG11B, PJA2, USP1, ZNF440, PITPNM3, CACNA1G, SIRAL2, THAP6, PRPF39, NEK7, C3, NSUN3, USP40, ZZEF1, WDR5B, C1QTNF3-AMACR, A4GALT,
PCDHB14, RASA2, TMEM267, NPAT, RYK, WHAMMP1, HCG18, CFLAR-AS1, PLCB1, ALPK1, DONSON, LOC220729, VPS8, DCAF6, CTDSPL2, EPAS1, NECTIN1, IFI16, PLEKHA8, CANX, DUOX1, CEBPD, RIPK4, SPATA31H1, ICE2,
ETAA1, UBXN7, ELMOD2, RC3H1, IGFBP7, ZC3H6, RAP2C, CEP20, CA12, MAP3K13, SNTB2, SLCO4A1, PIK3CA, CEP70, RNASEL, RMP64, ATP6V1E1, CEP192, NUCB2, PLPP3, FBXL18, TCF19, FZD6, GBA1, BTG3,
SANBR, LOC653739, CBX3, JAK2, ZDBF2, SS18L1, SEC24D, PCDH1, TRPC4AP, ANKEF1, SDHA, PRKCI, TNFSF13, WHAMM, CCM2, BDP1, RPGRIP1, TIGD2, SGMS2, NR1D2, EDEM3, ZNF302, JMY, NIBAN1, OSBPL6,
CYP1B1, AKR1C3, GFPT1, SRPRB, BLVRA, TRIM23, SLC7A11, ERVK13-1, EEIG1, TINCR, PPIC, SLC49A4, DDX6, VPS13C, SMCR8, SOWAHC, GORAB, SUSD6, SFT2D2, SCN1B, HIP1, FLYWCH1, PLCE1, MCTP1, HNRNPU,
HOXA3, SPATA9, CREG1, B3GLCT, CCDC93, FASTKD3, VN1R1, TMEM67, MEF2A, SEPTIN2, LAMA5, MSL3B, ZNF595, CRISPLD2, L3MBTL1, SLC37A2, RO60, VTN, PDLIM1, C2orf92, TTC23L, SLC71A1, TUG1, ZBED5, PLAAT4,
MBNL1, TMLHE, PLCH2, USP37, DYNC1LI2, CDC42EP4, STX6, ZNF562, MEGF6, SDC1, SQSTM1, MAPK14, TENT4A, TMEM245, OLFML2A, SLC39A9, P4HB, ERN1, B3GNT5, RIOX2, LOC401320, NBEA, SLMAP, ATP7A, RFX7,
IFITM10, CXorf38, HLA-F-AS1, TANC1, BATF2, MIR186, ZNF841, LOC100129550, AFF1, CD58, SNN, CCNL1, FBF1, BRD10, NUDCD3, DENND6A, KLF3, KIAA0513, CASP7, ZNF436-AS1, SLCO4A1-AS1, TMEM45B, HIPK3, SLC38A2, MID1,
FRYL

Low expression (564):
RPL37A, ATP5ME, RPS29, RPL38, PHB1, POLR2J, NME1-NME2, PET100, BTNL9, RPLP0, POLR2J3, NME2, ATP5MK, ATP5MF, RPS9, DDX54, ATP5MJ, FAU, POLR2I, SLC39A5, CTDP1, RPL41, RPS16, SRSF9, CIMIP7,
COX6A1, CFAP73, NDUFA3, PDAP1, NDUFV3, NOPCHAP1, NMT1, LSM4, UBL5, UBA52, PPP1CA, RPS19, PSMD9, NME1, EEF1B2, POP7, CCDC12, CIAO2B, PSMD3, MRPL52, ATP5MF-PTCD1, RAB35, LOC648771, C11ORF48, MRPL27,
SNF8, TMA7, RPL27, SNRPF, PSMB3, LSM7, MRPL10, RITA1, NDUFB1, REX1BD, RPL31, NDUFA1, MIR1292, FAAHP1, ALKBH4, MIR639, NDUFB8, BLOC1S1, MYG1, DLEC1, BLOC1S1-RDH5, LAMTOR5, RPL14, RPS11, ACLY,
C19orf53, TXNL4A, ZMAT5, AAMP, PRR13, KXD1, TOMM40, WDR83, ANKRD39, SURF2, ADM5, DDX51, NDUFA12, SUGP1, BOP1, NDUFB2, SNRNP35, NDUFAF8, RPS21, PPP1R35, RRP7BP, RANGAP1, EIF4H, SLC25A3, CCDC62,
TRMT112, AAAS, BOLA3, MIR632, PDCD5, MRPS23, COX6B1, SAP18, TSPOAP1-AS1, LRWD1, RPL17, SNRPD2, KIF9, RPL23AP7, MIIP, UQCC6, PUS1, MRPL51, MIR4426, RPL32, MRM1, ATP6V1F, SEM1, AARSD1, EIF3G,
HNF1A, RPS12, CCDC124, UQCC3, CNPPD1, NLE1, RPL19, RPLP2, TUBA1B, MRPL4, FLJ13224, SNRPA, UQCR11, TIMM13, COX7A2, ELOF1, ATP5F1A, ZNHIT1, MTA1, ATP5MC1, SP2, GPN3, TBX21, SMPD2, SNHG19,
FERMT3, TMEM258, UQCC5, COPS9, DAZAP1, HROB, TARBP2, PRPH, MICOS13, RBFA, MDS2, MIR1181, RPS14, TUSC2, MIR3656, ATP5F1E, ZNF69, MT-TW, MPV17L2, TSFM, NDUFA13, DHX37, DIABLO, TEX28, TFB1M,
SLC25A39, SFSWAP, RUVBL2, LAMTOR4, MCAT, MIR1282, RPL23, GOLGA6L5P, SNHG7, NDUFB9, TIMM50, SF3B5, CLPP, MTFR2, RPS27A, RPL6, SMARCE1, RPUSD3, MYL6B, COQ5, HNRNPL, TCHP, ARL6IP4, NOSIP, SLX9,
PPP1R14B, TIMM10, RPL10A, RPS3, MIEN1, BUD23, PA2G4, GIT1, BANF1, MCRS1, MRPS12, BNIP1, NDUFC2-KCTD14, PCBP2, PDCL3, ADISSP, PRELID1, CDC34, ATP5F1B, REPS1, RPL8, NOC4L, ARL16, SNRPG, COX8A,
POLR3K, RPLP1, LSM10, UTP18, CASC3, C19orf25, MRPL33, COX5B, TMEM177, SRRT, FDX2, NACA2, NDUFA2, CCT2, AKT1, SKA1, PTCD1, TUBA1A, LMBR1L, ZBTB39, ROMO1, SNHG9, AOC2, CLDND2, PSMD8,
SF3A1, RPL3, PAM16, DNLZ, GRK6, CFL1, ENDOG, SLIRP, TRMT61A, TEDC1, C15orf61, AIP, DDX11, VPS4A, RNF220, SF3B2, NAIF1, PPIH, MKS1, PITPNA-AS1, TBCB, SNU13, STAB1, TRIR, RRP9,
ACTG1, MRPL21, LOC100506469, FBL, ATP5MC2, RPL37, PES1, RPL4, RPL36, ZSCAN5B, VPS25, SNRPB, RPL18, RABEPK, RPL7A, GNB2, POLR2J2, RPL18A, COA4, OST4, RSAD1, EIF2B4, TTLL9, DCTN2, R3HCC1,
LOC100506248, COX14, NHP2, FKBP4, NTHL1, EXOSC7, ERN2, SYN1, KRT10, DIPK1B, SLC5A4, PCOLCE-AS1, STIP1, ATXN7L3, CDK11B, MRPL43, SLC66A2, UBXN1, PSMD4, ZNF830, NRF1, CHCHD5, NACA, MIR943, NDUFS8,
RPL17-C18orf32, SPATA2L, LSM12, COMMD6, LIG3, PFDN5, MIR611, CD72, MAPKAPK5-AS1, YARS2, SNORD104, RCN3, PGAM5, DYRK4, RPL23P8, ANKRD13B, C12orf43, PFDN2, MRPS2, MRPL41, TMEM74B, DCAF15, RTCB, MIR3654, CD4,
C2orf76, ZC3H10, CABP7, IMP4, RPS18, BCS1L, PUS7, PRMT1, EIF5AL1, RPL13, TAF6, CPSF4, PHF5A, RPIA, ZNG1A, MCM7, MIR3655, SGTA, G6PC3, CARMIL2, ITGA7, MIR1909, CXXC1, NDUFC2, LOC100289561,
NABP2, SIVA1, BCYRN1, JAK3, EME1, DIS3L2, COX7C, JPH3, RPSA2, IDI2, POLDIP3, CDPF1, FKBP8, KLHL10, ALMS1P1, ZNF738, TUFM, COMMD1, CARM1, POC1A, NOP2, ATP2A1, BUD31, KLC1, LOC100652894,
CHST5, PPAN-P2RY11, SRF, MGC72080, APTR, PMS2P1, PDCD2L, ERP29, RAN, CCT7, PHB2, ARF5, SART1, SUPT4H1, MZT2B, P2RY11, USF2, TECPR1, POLR2G, LOC100293704, CATSPERQ, SCARNA12, MT-TF, WBP11, TMEM231,
UBAC2-AS1, RPL22, GTPBP6, FER1L5, C3orf18, EFTUD2, CBFB, DBF4B, SMIM26, NDUFB7, NPIPB4, MT-TK, CIMIP2A, RPL13AP5, ING1, KATNB1, CLDN15, TRAIP, TMEM161A, DNAH6, RPL23A, MRPS33, NOP16, SNORD68, NDUFAF2,
BAX, OVOL3, NELFA, CITED1, CHMP6, RPL30, ETV3L, CTSW, EIF2B1, MED24, FCER1G, MTND2P28, FIS1, HAUS1, PPAN, NEDD8, ITPA, RPS10, KCNN1, DOHH, SARNP, SVBP, ATP9B, SNX11, COA8,
SPDYE3, REXO4, STX10, RPS23, LOC100506302, DNAJC14, CATSPERH, MRPS26, MXD3, ATG101, POLR3H, CSK, NACA4P, CTU1, YJU2, TMEM256, SNORD58B, MT-TH, TSGA13, LRCH4, STKLD1, LRRC59, EIF4E2, RAD51, EIF1,
CFAP61, ZNF746, WDR74, MRPL12, HDDC3, ORC6, NFKBIB, ANP32CP, NDUFA11, TRIM52-AS1, TMEM134, COPRS, DNAJC7, BOLA2B, SRI, PRKCD, USP5, LCK, FARSA, CENPW, UFC1, NDUFAF4, TSLIG3C, COPS6, MAPKAPK5,
ZFYVE27, ANKRD16, CORO7-PAM16, TIAM2, MLXIP, RPGR, MBD1, SDF2L1, DNALI1, TOP1MT, PYM1, RCC1, SMTN, STX1A, MIR3940, PRR34-AS1, HYPK, FLJ44635, PPCDC, CDC37, PRR34, TMEM147, TIMM21, AATF, DRAP1,
SULT1A3, MARCHF9, MIPEPP3, KDM2B, DNAAF10, CUEDC2, KATNA1, ANAPC15, MRPL48, CIDEC, UQCRC1, ZNF574, MMS19, GUCA1B

Gene list: NCI-H596
Human lung adenosquamous carcinoma cell line; derived in 1983 from a tumor mass in the chest wall of a patient with adenosquamous carcinoma of the lung. (BRENDA Tissue and Enzyme Source Ontology, BTO_0002209)
